Curated Gene Ontology annotations of one organism
Evidence codes: EXP inferred from experiment

sulfoquinovose isomerase activity (molecular function, GO:0061593)
- sftI (Sulfoquinovose isomerase): enables, EXP PMID:32919372

Organism: Priestia aryabhattai
